Gene list: GOCC_EXTRINSIC_COMPONENT_OF_ORGANELLE_MEMBRANE
Species: Homo sapiens
Database: MSigDB 2026.2.Hs, GO cellular component
Description: extrinsic component of organelle membrane
Exact source: GO:0031312

Members (28):
DOC2A BTBD8 ATP6V1B1 ATP6V1D EMC2 COQ2 ATP6V1H SNX10 ATP6V1C1 ATP6V1B2 ATP6V1G1 ATM MTG2 BIN1 GTPBP8 COQ4 COQ3 COQ8A RPH3A ATP6V1G2 GRIPAP1 SYN3 COQ6 COQ5 ATG14
GTPBP6 COQ7 ZFYVE1
